GO term: negative regulation of neutrophil chemotaxis
Species: Macaca mulatta
Database: Gene Ontology annotations
Description: Any process that decreases the frequency, rate, or extent of neutrophil chemotaxis. Neutrophil chemotaxis is the directed movement of a neutrophil cell, the most numerous polymorphonuclear leukocyte found in the blood, in response to an external stimulus, usually an infection or wounding.
Identifier: GO:0090024
Parent terms: is a negative regulation of granulocyte chemotaxis; is a regulation of neutrophil chemotaxis; is a negative regulation of neutrophil migration
Regulates: negatively regulates neutrophil chemotaxis
Aspect: biological process
Evidence codes: IEA electronic annotation

Genes annotated directly: involved in, IEA (4):
- C5AR2 (complement C5a receptor 2)
- DPP4 (dipeptidyl peptidase 4)
- SLIT2 (slit guidance ligand 2)
- TNFAIP6 (TNF alpha induced protein 6)
